Organism: Homo sapiens
Source: Enrichr library Rummagene signatures
Set type: gene sets mined from supplementary tables of open-access papers
Resource: https://rummagene.com/

Labelled down (21):
GMNN, TPX2, PLK1, DNMT1, PKMYT1, STIL, ASF1B, TCF19, PCNT, SHCBP1, TOP2A, DHFR, DHFR2, CCDC85A, EFNB2, PTX3, GABBR2, H2AZ1, HNRNPM, CDC20, MKI67

Gene set: PMC10359400-41598 2023 38762 MOESM1 ESM.xlsx-downregulated HCAEC-List Of Top 20 Genes Down-Regulated By high-NMN In Poly I C -Induced HCAEC
Study: PMC10359400
